EBF4 (EBF transcription factor 4)
Homo sapiens, ChEA3 tissue library, lung

Content: genes co-expressed with the factor in samples of this tissue

Co-expressed genes (300):
TLE2 DTX3 RP5-1187M17.10 CTSF PLXNB1 TLE5 AC138969.4 PTOV1 SEMA6C SLC25A29 RAB11FIP3 PCED1A FBN3 SHC2 ARVCF MBD6 ATN1 CYTH2 TSPOAP1 LMNTD2 HID1 GIGYF1 SLC22A23 ADCY6 CDC42EP4
MIB2 PHF2 BCAM CHD3 CD81 LARGE2 TMEM94 ANO8 CIC SLC35E2B PRR36 KIFC2 ANO9 IFT140 WDR6 PAN2 ZDHHC1 CADM4 LRP3 SLC38A10 ANKRD65 PKD1 RERE ARHGEF11 EFS
GOLGA2P7 ACSS1 PDZD4 ITPR3 CUL9 RUSF1 WDTC1 SCNN1D PKD1P1 ARHGAP33 YJEFN3 RGL3 ADGRB2 EMID1 MLLT6 PHC1 GLIS2 FOXP4 NPIPA1 DCST2 CNOT12 HEXD RTL5 PLCG1 ZMIZ2
NPEPL1 PABPC1L ZNF316 ILF3 DVL3 VANGL2 EVPLL ZNF664 ZSWIM4 BAHCC1 MYO15B PATZ1 FBXW4 LENG8 PHF10 RARRES2 NUMA1 ARL8A MYH14 ZNF862 RAP1GAP BEND5 B4GALNT4 CERS4 COL2A1
PDE9A EPHX1 MLLT1 DCHS1 NRBP2 MAPKAPK2 SMO ZNF692 PBX2 DNAJB2 HDAC11 SYNGAP1 BAMBI MEGF6 MCF2L OBSCN RP11-958N24.1 C1RL FXYD6 SLC26A10P MAPRE3 ARHGEF19 SORBS3 SCMH1 CEP170B
TMEM63B ARNT2 TP53I11 SOX13 MFHAS1 CDK5RAP3 KSR1 TFAP2B MST1P2 RP11-1212A22.4 ACVR1B ZNF444 DLL1 MACROH2A2 THRA CPT1B PLEKHH3 SNRNP70 TNK2 KAT2A SH3GLB2 DAB2IP SH2B1 CLIC6 INPPL1
PPP1R13B NPDC1 HCN4 ZNF362 CRMP1 TUBB2B TMEM132C NEURL1B PLXNA2 CAMSAP3 CPSF7 CRAMP1 PLEKHG4B PRDM11 SCNN1B HMX1 PIK3C2B SYMPK HDAC7 ASXL1 OBSL1 SLC22A17 MZF1 CELSR2 INPP5J
PTH1R PTP4A3 SGSM2 DCLK2 PRR12 CDK18 USF2 MATCAP1 GABBR1 POU2AF3 GOLGA8A ULK1 SRRM2 CPXM1 CLSTN3 DMPK CASKIN2 ZSWIM8 VWA1 AFDN RAB15 EPS8L2 B4GALNT3 SLC41A1 ASIC3
PRRC2B ENGASE KMT2B RBPMS HYI FAAH JAG2 PLEKHG5 UTS2R CDC42BPG MEGF8 ADGRL1 FAM193B IRX5 GTF2IP4 PIP4K2B IL11RA NECAB3 WWC3 DLGAP4 KCNIP1 ATF3 LAMB2 PGGHG MYOZ1
ADCY5 LSM14B ULK2 SACK1E NCKAP5L PLA2G6 RP1-37N7.5 CFAP410 PACS2 PPP1R12C PTMS ZBED3 AP2A2 PUM2 TMEM179 C5 ZDHHC11B UCP1 SRF HNRNPA3 KMT2D TBX1 ADAMTSL2 RGL1 CASZ1
ARHGEF25 DOK4 ZDHHC11 SLC44A3 SREBF2 SDK1 GRAMD1A BICDL2 CTD-2027I19.2 ADORA1 IRF3 CROCC LEMD2 PPFIBP2 BRPF3 ZNF358 MAP3K10 COL11A2 IRF2BP2 TRIM8 FGFR3 DLG5 NFE2L1 FHIP2B TDRD10
DDX39B ZBTB5 NEIL1 AC009336.19 PLPPR3 C1orf115 ZBTB4 NEO1 NYNRIN MARCKSL1 UPF1 CACFD1 CCDC9 SLC12A7 INMT-MINDY4 BAK1P1 SCAP PIGQ ZNF513 RP11-1212A22.1 NOXA1 PRDM16 FUS AGAP3 KCNH2
